peri-centrosomal recycling endosome
Macaca mulatta, Gene Ontology annotations

A recycling endosome that is organized around the microtubule organizing center, close to the nucleus. This is the main recycling endosome of most cells. It receives input from the Golgi as well as recycled molecules from early endosomes.

Identifier: GO:0098832
Parent terms: is a recycling endosome
Aspect: cellular component
Evidence codes: IEA electronic annotation

Genes annotated directly (1):
- ADAMTS9 (ADAM metallopeptidase with thrombospondin type 1 motif 9): located in, IEA
